# JNK Inhibitor II, negative control

Organism: Homo sapiens
Source: Probes & Drugs

Targets (5):
- MAPK12 (mitogen-activated protein kinase 12): cellular pActivity 4.93
- MAPK13 (mitogen-activated protein kinase 13): cellular pActivity 4.93
- EIF2AK2 (eukaryotic translation initiation factor 2 alpha kinase 2): biochemical pActivity 4.92
- MAPK14 (mitogen-activated protein kinase 14): cellular pActivity 4.93
- MAPK11 (mitogen-activated protein kinase 11): cellular pActivity 4.93
